Gene list: Interleukin-6 receptor alpha, binding
Species: Homo sapiens
Database: Harmonizome dataset InterPro Predicted Protein Domain Annotations
Link: https://www.ebi.ac.uk/interpro/entry/IPR015321
Set type: protein domain
Association: protein-protein domain associations by sequence similarity to domain signatures
Measurement: association by computational motif search

Genes (11):
- IL6ST (interleukin 6 cytokine family signal transducer)
- IL31RA (interleukin 31 receptor A)
- IL3RA (interleukin 3 receptor subunit alpha)
- CSF2RA (colony stimulating factor 2 receptor subunit alpha)
- IL5RA (interleukin 5 receptor subunit alpha)
- IL13RA1 (interleukin 13 receptor subunit alpha 1)
- IL13RA2 (interleukin 13 receptor subunit alpha 2)
- CSF2RB (colony stimulating factor 2 receptor subunit beta)
- IL2RG (interleukin 2 receptor subunit gamma)
- IL12RB2 (interleukin 12 receptor subunit beta 2)
- IL6R (interleukin 6 receptor)
